microRNA set: GO0031214 biomineral tissue development
Species: Mus musculus
Database: miEAA, miRWalk GO mature

microRNAs (2):
- mmu-miR-124-3p
- mmu-miR-223-3p
